# PMC5541421 F4

Organism: Homo sapiens
Source: Enrichr library PFOCR Pathways 2023
Set type: genes read from a pathway figure of a published paper
Resource: https://pfocr.wikipathways.org/

Genes (9):
- APOA2 (apolipoprotein A2)
- APOE (apolipoprotein E)
- CCR7 (C-C motif chemokine receptor 7)
- LTA (lymphotoxin alpha)
- PAM (peptidylglycine alpha-amidating monooxygenase)
- PC (pyruvate carboxylase)
- PCX
- SYK (spleen associated tyrosine kinase)
- TREM2 (triggering receptor expressed on myeloid cells 2)

Study: PMC5541421
